# ovarian cumulus expansion

Organism: Sus scrofa
Source: Gene Ontology annotations
Aspect: biological process
Evidence codes: IEA electronic annotation

Increase in size of the cumulus surrounding the oocyte including change in morphology due to proliferation and dispersion of cumulus cells.

Genes annotated directly (2):
- BMPR1B (bone morphogenetic protein receptor type 1B): involved in, IEA
- TNFAIP6 (TNF alpha induced protein 6): involved in, IEA

Identifier: GO:0001550
Parent terms: is a ovulation cycle process; is a developmental growth; part of antral ovarian follicle growth; part of fused antrum stage
